GO term: regulation of miRNA-mediated gene silencing
Species: Caenorhabditis elegans
Database: Gene Ontology annotations
Description: A process that modulates the rate, frequency, or extent of the downregulation of gene expression through the action of microRNAs (miRNAs).
Identifier: GO:0060964
Synonyms: regulation of gene silencing by microRNA; regulation of gene silencing by miRNA
Parent terms: is a regulation of post-transcriptional gene silencing by regulatory ncRNA
Regulates: regulates miRNA-mediated post-transcriptional gene silencing
Child terms with annotated genes: negative regulation of miRNA-mediated gene silencing (4); positive regulation of miRNA-mediated gene silencing (1)
Aspect: biological process
Evidence codes: IEA electronic annotation

Genes annotated directly (2):
- B0393.4 (Maelstrom domain-containing protein): involved in, IEA
- rde-10 (RNA interference defective protein 10): involved in, IEA

Further genes annotated to more specific terms (5):
elb-1, lin-28, paxt-1, teg-1, xrn-2
